# G Protein-Coupled Neurotransmitter Receptor Activity (GO:0099528)

Organism: Homo sapiens
Source: Enrichr library GO Molecular Function 2026
Set type: genes annotated to a Gene Ontology molecular function
Resource: http://www.geneontology.org/

Genes (9):
CHRM1, KCTD12, GPR158, KCTD8, CHRM4, CHRM3, CHRM2, CHRM5, KCTD16
